Organism: Homo sapiens
Source: Harmonizome dataset GO Cellular Component Annotations 2015
Set type: cellular component

Genes (24):
- TH (tyrosine hydroxylase)
- CALR (calreticulin)
- KCNN2 (potassium calcium-activated channel subfamily N member 2)
- JPH4 (junctophilin 4)
- PPIB (peptidylprolyl isomerase B)
- PSEN1 (presenilin 1)
- PDIA3 (protein disulfide isomerase family A member 3)
- RYR2 (ryanodine receptor 2)
- RYR1 (ryanodine receptor 1)
- HYOU1 (hypoxia up-regulated 1)
- PRDX4 (peroxiredoxin 4)
- KCNJ2 (potassium inwardly rectifying channel subfamily J member 2)
- HSPA5 (heat shock protein family A (Hsp70) member 5)
- PLCB4 (phospholipase C beta 4)
- GBA2 (glucosylceramidase beta 2)
- SLMAP (sarcolemma associated protein)
- ERP29 (endoplasmic reticulum protein 29)
- MAPK8IP3 (mitogen-activated protein kinase 8 interacting protein 3)
- MYO1D (myosin ID)
- CANX (calnexin)
- GABARAP (GABA type A receptor-associated protein)
- DNAJC3 (DnaJ heat shock protein family (Hsp40) member C3)
- CASQ1 (calsequestrin 1)
- SRI (sorcin)

Gene list: smooth endoplasmic reticulum
The smooth endoplasmic reticulum (smooth ER or SER) has no ribosomes attached to it. The smooth ER is the recipient of the proteins synthesized in the rough ER. Those proteins to be exported are passed to the Golgi complex, the resident proteins are returned to the rough ER and the lysosomal proteins after phosphorylation of their mannose residues are passed to the lysosomes. Glycosylation of the glycoproteins also continues. The smooth ER is the site of synthesis of lipids, including the phospholipids. The membranes of the smooth ER also contain enzymes that catalyze a series of reactions to detoxify both lipid-soluble drugs and harmful products of metabolism. Large quantities of certain compounds such as phenobarbital cause an increase in the amount of the smooth ER. (Gene Ontology, GO_0005790)
Link: http://amigo.geneontology.org/amigo/term/GO:0005790
